MLXIP (MLX interacting protein)
Homo sapiens, ChEA3 tissue library, skin

Content: genes co-expressed with the factor in samples of this tissue

Co-expressed genes (300):
NCOR2, KMT2B, CIC, DNM2, PKD1, MGRN1, TNRC18, PTPN23, ZMIZ2, MEF2D, REXO1, SAMD4B, SIN3B, CSNK1D, FHIP2B, RAB11B, ARHGEF1, ANKRD11, SBNO2, INF2, SCAMP4, KMT2D, AP2A2, FBRS, WDTC1,
BCL9L, DVL3, RAI1, EPN1, SEC16A, ZSWIM8, GAK, AKT2, POM121C, TNK2, ZNF865, SKI, HDAC7, MAP2K7, KDM4B, STIM1, CAMTA2, POLR2A, MARK4, TMEM259, MED15, ZNF316, MARK2, PPP6R1, FURIN,
SYMPK, MINK1, PACS1, PIEZO1, CDC42BPB, CHD3, PML, RARA, MRTFA, TSC2, PCNX3, PRKD2, TBC1D9B, HDAC10, ATN1, DLGAP4, WASF2, MLLT6, MAP4, STAT6, PPP1R9B, MAPKAPK2, EML3, SYVN1, CRTC2,
ATXN2L, MED25, PLXNB2, PNPLA2, NFIC, MAP7D1, SCAF1, RERE, RELA, CEP170B, CTDSP1, MBD6, NPIPA1, TMEM184B, MAVS, BRD4, SRC, BAZ2A, SRRM2, CAPN15, MNT, KDM6B, PPP1R12C, PKD1P1, PHRF1,
HSPG2, SLC38A10, SBF1, AP5Z1, IL17RA, AP2A1, LENG8, RNPEPL1, ACTN4, NDST1, RIN3, USP20, TOM1L2, WIZ, RIPOR1, ABHD17A, PRR12, SORBS3, TLE5, GSK3A, RAPGEF1, MYO18A, SF1, GRK2, GNA11,
CNOT12, MED16, ZFAND3, ZER1, ANAPC2, ATP6V0C, MLLT1, TUBGCP6, MPRIP, ARHGDIA, UPF1, HSF1, MROH1, BRF1, HGS, SUPT6H, FZR1, CC2D1A, TYK2, MICALL2, SRCAP, SUN2, FOXP4, D2HGDH, GBF1,
TBC1D17, INTS1, RANBP3, CSK, MYO1C, AP3D1, TNPO2, ZDHHC8, DOT1L, TOLLIP, RP11-1212A22.1, ANKRD52, DGKZ, CLPTM1, LDB1, LRP10, ATF6B, MAPRE3, ZNF512B, ZC3H3, PITPNM2, EHBP1L1, CNOT3, SUPT5H, CLUH,
SNRNP70, ABCA2, RP11-958N24.1, GMIP, RPTOR, MAP3K6, TSC22D4, RP11-2C24.9, CLEC16A, TBC1D10B, USF2, GNB2, PIP5K1C, SLC12A9, ACAP3, SH3GL1, SH3PXD2A, ULK1, TMEM175, NPEPL1, GATAD2A, TNFRSF1A, CDC42EP1, TTLL3, DAB2IP,
ELF4, CLSTN1, MAU2, POM121, NISCH, DOCK6, RAB11FIP3, UBALD1, CDK11B, BAG6, NPLOC4, MECP2, SLC12A4, ADD1, LZTR1, OGDH, SIRPA, CIZ1, CYB5R3, RABL6, LMF2, RXRA, CTDSP2, PRKACA, ZMIZ1,
GIT1, TBC1D10A, DTX2, ERF, RAB11FIP5, GGA1, LRCH4, MAPK8IP3, PIK3R2, AC138969.4, RHBDF2, ENGASE, MGAT1, GRN, GNAI2, FAM193B, ARAP1, WBP2, MAST2, IQSEC1, PFKL, TESK1, SMG6, FOXK2, HNRNPUL2-BSCL2,
MAN2B1, PLEKHM2, HTT, ZNF598, AHDC1, MAEA, GPC1, PPP1R13L, GNB1, INTS15, ADAMTS10, SETD1B, CHMP4B, MIB2, STARD3, ARHGAP17, FBRSL1, MEGF8, ABCA7, NUMA1, HGSNAT, PITPNA, RP11-231C14.4, TMEM127, KAT2A,
ZNF592, GRINA, CLASRP, CTDP1, MYO9B, PPARD, LDLRAP1, CAPN1, BCL3, TEPSIN, PKD1P6, UBN1, MGAT4B, LRFN3, STRN4, BTBD2, ZBTB45, GAS2L1, ABL1, DIAPH1, TSKU, SH3GLB2, CRTC1, EVI5L, INTS11
